ERGOCORNINE
Homo sapiens, DGIdb

Targets (6):
- CBFB (core-binding factor subunit beta): DTC
- EHMT2 (euchromatic histone lysine methyltransferase 2): DTC
- NPSR1 (neuropeptide S receptor 1): DTC
- POLI (DNA polymerase iota): DTC
- RUNX1 (RUNX family transcription factor 1): DTC
- USP1 (ubiquitin specific peptidase 1): DTC
